Organism: Homo sapiens
Source: Biocyc, Enrichment Map gene sets

Genes (9):
ADH1B, ADH6, ALDH2, ALDH3A2, MAOA, SULT1A1, SULT1A2, SULT1A3, UGT2B11

Pathway: serotonin degradation
Identifier: PWY-6313
